# GOBP_NEGATIVE_REGULATION_OF_CELL_SUBSTRATE_JUNCTION_ORGANIZATION

Organism: Mus musculus
Source: MSigDB 2026.2.Mm, GO biological process

negative regulation of cell-substrate junction organization

Members (21):
- Clasp2 (CLIP associating protein 2)
- Apod (apolipoprotein D)
- Lrp1 (low density lipoprotein receptor-related protein 1)
- Coro1c (coronin, actin binding protein 1C)
- Rnf7l (ring finger protein 7 like)
- Src (src proto-oncogene, non-receptor tyrosine kinase)
- Dusp22 (dual specificity phosphatase 22)
- Fam107a (family with sequence similarity 107, member A)
- Rab40c (Rab40C, member RAS oncogene family)
- Cul5 (cullin 5)
- Acvrl1 (activin A receptor, type II-like 1)
- Arhgap6 (Rho GTPase activating protein 6)
- Itgb1bp1 (integrin beta 1 binding protein 1)
- Rcc2 (regulator of chromosome condensation 2)
- Pten (phosphatase and tensin homolog)
- Mmp14 (matrix metallopeptidase 14 (membrane-inserted))
- Capn2 (calpain 2)
- Dmtn (dematin actin binding protein)
- Dlc1 (deleted in liver cancer 1)
- Phldb2 (pleckstrin homology like domain, family B, member 2)
- Rnf7 (ring finger protein 7)

Exact source: GO:0150118
